Organism: Mus musculus
Source: miEAA, miRPathDB WikiPathways mature

microRNAs (6):
mmu-miR-135a-2-3p, mmu-miR-125a-5p, mmu-miR-5100, mmu-miR-126a-3p, mmu-miR-155-5p, mmu-miR-155-3p

microRNA set: Kit Receptor Signaling Pathway
